# Nicotine Metabolism Pathway

Organism: Homo sapiens
Source: PathWhiz, Enrichment Map gene sets

Genes (9):
- AOX1 (aldehyde oxidase 1)
- CHRNA3 (cholinergic receptor nicotinic alpha 3 subunit)
- CHRNB2 (cholinergic receptor nicotinic beta 2 subunit)
- CHRNA4 (cholinergic receptor nicotinic alpha 4 subunit)
- CYP2B6 (cytochrome P450 family 2 subfamily B member 6)
- CYP2A6 (cytochrome P450 family 2 subfamily A member 6)
- UGT1A4 (UDP glucuronosyltransferase family 1 member A4)
- FMO3 (flavin containing dimethylaniline monoxygenase 3)
- UGT1A9 (UDP glucuronosyltransferase family 1 member A9)

Identifier: PW000604
